Organism: Aspergillus nidulans FGSC A4
Source: Gene Ontology annotations
Aspect: molecular function
Evidence codes: IBA biological aspect of ancestor; IDA direct assay; IEA electronic annotation

Genes annotated directly: enables, IBA (19):
ANIA_00761, ANIA_01313, ANIA_02104, ANIA_02398, ANIA_02609, ANIA_04008, ANIA_05285, ANIA_05415, ANIA_06945, ANIA_06952, ANIA_07819, ANIA_07852, ANIA_08569, ANIA_08960, ANIA_10021, ANIA_10889, asqD, asqN, cicE

Genes annotated directly: enables, IEA (21):
- ANIA_05119 (tRNA (carboxymethyluridine(34)-5-O)-methyltransferase)
- ANIA_11151 (uncharacterized protein)
- ANIA_00141 (tRNA (uracil(54)-C(5))-methyltransferase)
- ANIA_01743
- choC
- ANIA_07264
- ANIA_08073 (rRNA (cytosine-C5-)-methyltransferase NOP2)
- erg6 (sterol 24-C-methyltransferase)
- ANIA_01614
- ANIA_00865
- ANIA_01203
- ANIA_00130 (tRNA(Phe) (4-demethylwyosine(37)-C(7)) aminocarboxypropyltransferase)
- ANIA_08531
- ANIA_02190 (tRNA(Thr) (cytosine(32)-N(3))-methyltransferase)
- ANIA_05789
- ANIA_04918 (uncharacterized protein)
- asqK
- ANIA_06094
- ANIA_01566
- ANIA_10964 (uncharacterized protein)
- AN0656

Shown not to apply (1):
- tdiE: enables, IDA PMID:17704773

Further genes annotated to more specific terms (66):
- abd1 (mRNA (guanine-N7)-methyltransferase)
- ANIA_00134 (protein arginine N-methyltransferase)
- ANIA_00288 (putative MYND domain protein)
- ANIA_00625 (rRNA (cytosine-C5-)-methyltransferase RCM1)
- ANIA_00690 (SET domain-containing protein)
- ANIA_00745 (rRNA 2'-O-methyltransferase fibrillarin family protein)
- ANIA_00757 (tRNA (cytosine-C5-)-methyltransferase)
- ANIA_00808 (Set1-mediated histone H3-K4 methylation subunit Swd1)
- ANIA_01445 (protein-histidine N-methyltransferase)
- ANIA_01751
- ANIA_01957
- ANIA_01999 (3-demethylubiquinone-9 3-methyltransferase)
- ANIA_02557 (uncharacterized protein)
- ANIA_02759
- ANIA_03038 (rRNA 2'-O-methyltransferase fibrillarin-like protein)
- ANIA_03096
- ANIA_03313 (dimethyladenosine transferase)
- ANIA_03464 (protein-L-isoaspartate O-methyltransferase)
- ANIA_03603 (tRNA (adenine-N(1)-)-methyltransferase)
- ANIA_04543
- ANIA_04625 (uncharacterized protein)
- ANIA_04663 (spermidine synthase)
- ANIA_04764 (putative histone-lysine N-methyltransferase (Ash1))
- ANIA_04774 (uroporphyrinogen-III C-methyltransferase)
- ANIA_05630 (SET domain protein)
- ANIA_05871 (25S rRNA (adenine645-N1)-methyltransferase)
- ANIA_05998
- ANIA_06041
- ANIA_06121 (SET domain-containing protein)
- ANIA_06162 (protein-S-isoprenylcysteine carboxyl O-methyltransferase)
- ANIA_06568 (ribosomal lysine N-methyltransferase)
- ANIA_06638 (protein dmtA)
- ANIA_06713 (DUF890 domain protein)
- ANIA_07340 (uncharacterized protein)
- ANIA_08849 (25S rRNA (uracil2634-N3)-methyltransferase)
- ANIA_08855 (25S rRNA (adenine2142-N1)-methyltransferase)
- ANIA_09098 (protein-lysine N-methyltransferase)
- ANIA_09399 (protein cclA)
- ANIA_09406 (tRNA (guanine26-N2)-dimethyltransferase)
- ANIA_10189
- ANIA_10212
- ANIA_10450 (tRNA (guanine-N2-)-methyltransferase)
- ANIA_10583 (uncharacterized protein)
- ANIA_10721 (RNA methylation protein TRM112)
- ANIA_10829 (uncharacterized protein)
- ANIA_10909 (uncharacterized protein)
- ANIA_10915 (SET domain-containing protein)
- ANIA_10940 (uncharacterized protein)
- ANIA_10974
- ANIA_11095
- choA
- dot1
- dph5 (diphthine synthase)
- EFM6
- efm7
- ppm1 (protein C-terminal leucine carboxyl O-methyltransferase ppm1)
- rmt2 (protein-arginine N5-methyltransferase)
- rmtA
- set1
- set2 (SET and WW domain protein)
- set9
- spb1
- trm10 (tRNA (guanine(9)-N(1))-methyltransferase)
- trm5
- trm61
- trm8 (tRNA (guanine46-N7)-methyltransferase)

GO term: S-adenosylmethionine-dependent methyltransferase activity
Catalysis of the transfer of a methyl group from S-adenosyl-L-methionine to a substrate.
Identifier: GO:0008757
Synonyms: S-adenosyl methionine-dependent methyltransferase activity; SAM-dependent methyltransferase activity
Parent terms: is a methyltransferase activity
Child terms with annotated genes: phosphatidyl-N-methylethanolamine N-methyltransferase activity (1); sterol 24-C-methyltransferase activity (2); DNA (cytosine-5-)-methyltransferase activity (1); phosphatidylethanolamine N-methyltransferase activity (1); protein C-terminal S-isoprenylcysteine carboxyl O-methyltransferase activity (1); protein-L-isoaspartate (D-aspartate) O-methyltransferase activity (1); uroporphyrin-III C-methyltransferase activity (1); thiopurine S-methyltransferase activity (1); mRNA methyltransferase activity (2); rRNA methyltransferase activity (15); polyprenyldihydroxybenzoate methyltransferase activity (1); arginine N-methyltransferase activity (7); lysine N-methyltransferase activity (22); tRNA (guanine) methyltransferase activity (7); tRNA (adenine) methyltransferase activity (2); tRNA (cytidine) methyltransferase activity (3); protein-L-histidine N-tele-methyltransferase activity (2); protein C-terminal leucine carboxyl O-methyltransferase activity (1); tRNA (uracil(54)-C5)-methyltransferase activity, S-adenosyl methionine-dependent (1); carnosine N-methyltransferase activity (2); arsenite methyltransferase activity (1); trans-aconitate 2-methyltransferase activity (1); protein-glutamine N-methyltransferase activity (3); L-histidine N(alpha)-methyltransferase activity (2); 3-demethylubiquinol 3-O-methyltransferase activity (1); N-terminal protein N-methyltransferase activity (1); 3-demethylubiquinone 3-O-methyltransferase activity (1); diphthine methyl ester synthase activity (1)
